osteoblast proliferation
Danio rerio, FishEnrichr library Phenotype GeneRIF Predicted zscore

Set type: genes predicted for the term from their co-expression with genes already linked to it

Genes (66):
fzd2 akt2 amotl2a id1 erbb2 fzd7a cemip2 wls cyp26b1 igf2bp1 ybx1 frem1b col4a6 lamb1a dusp6 efnb2b lfng net1 ptch2 gli2b fzd7b serpinh1b plod1a rasl11b fgfr2
krt8 cdon rab11a vclb pes1 sfrp5 ephb4b fgf3 smo boc arf1 col18a1a dld nrarpa gpc4 gli2a wnt5b dlx3b jupa ism1 fbn3 sdc2 sulf1 yap1 znf503
shhb ackr3b pard6gb notch3 creb3l2 sec31a bmp2a nog1 col4a5 cdh2 fgfr1a ajuba alcamb dlc sparc mmp14a
